Organism: Homo sapiens
Source: miEAA, miRBase Chromosomes mature

microRNAs (4):
- hsa-miR-3690
- hsa-miR-6089
- hsa-miR-12120
- hsa-miR-9985

microRNA set: Chromosome Y
